DEF6
Homo sapiens, Enrichr library BioPlex 2017

Set type: proteins that physically interact with the named protein or belong to its complex
Resource: http://bioplex.hms.harvard.edu/

Genes (19):
TNRC6C, GRID1, BRCC3, ABRAXAS2, ADD2, RBM45, DCXR, ANKS1A, DCAF16, ARHGAP42, PRKCQ, NFKB2, C1orf52, CHAMP1, RCC2, BABAM2, SMARCA1, BABAM1, HOMEZ
